Organism: Homo sapiens
Source: Harmonizome dataset HMDB Metabolites of Enzymes
Set type: metabolite
Association: protein-metabolite associations by manual literature curation
Measurement: association by literature curation

Genes (34):
- APOA1 (apolipoprotein A1)
- APOA4 (apolipoprotein A4)
- APOA5 (apolipoprotein A5)
- APOB (apolipoprotein B)
- APOC3 (apolipoprotein C3)
- APOE (apolipoprotein E)
- CD36 (CD36 molecule (CD36 blood group))
- CEL (carboxyl ester lipase)
- CES1 (carboxylesterase 1)
- CETP (cholesteryl ester transfer protein)
- CPT1A (carnitine palmitoyltransferase 1A)
- CPT1B (carnitine palmitoyltransferase 1B)
- CPT2 (carnitine palmitoyltransferase 2)
- DGAT1 (diacylglycerol O-acyltransferase 1)
- DGAT2 (diacylglycerol O-acyltransferase 2)
- LIPA (lipase A, lysosomal acid type)
- LIPC (lipase C, hepatic type)
- LIPE (lipase E, hormone sensitive type)
- LIPF (lipase F, gastric type)
- LIPG (lipase G, endothelial type)
- LPL (lipoprotein lipase)
- MGLL (monoglyceride lipase)
- MOGAT1 (monoacylglycerol O-acyltransferase 1)
- MOGAT2 (monoacylglycerol O-acyltransferase 2)
- MOGAT3 (monoacylglycerol O-acyltransferase 3)
- MTTP (microsomal triglyceride transfer protein)
- P4HB (prolyl 4-hydroxylase subunit beta)
- PLB1 (phospholipase B1)
- PNLIP (pancreatic lipase)
- PNLIPRP1 (pancreatic lipase related protein 1)
- PNLIPRP2 (pancreatic lipase related protein 2 (gene/pseudogene))
- PNPLA3 (patatin like domain 3, 1-acylglycerol-3-phosphate O-acyltransferase)
- PNPLA4 (patatin like domain 4, phospholipase and triacylglycerol lipase)
- SLC27A1 (solute carrier family 27 member 1)

Gene set: TG(20:1(11Z)/14:1(9Z)/18:3(9Z,12Z,15Z))
Link: http://www.hmdb.ca/metabolites/HMDB50445
